Organism: Homo sapiens
Source: ChEA3 tissue library, hematopoietic
Content: genes co-expressed with the factor in samples of this tissue

Co-expressed genes (300):
NUGGC, PRELP, IDO2, ADAMTS4, KCTD19, AC073065.3, C6orf132, SLC28A2, CHST6, DRAXIN, RP11-382D8.5, BCL2L15, TMEM130, CA6, SSTR2, BCAS4, GYG2P1, PLA2G4E, ANKS4B, PIGR, A1CF, FER1L4, MOGAT3, HAMP, PRR27,
XKR4, PLEKHD1, SLC1A6, LGI1, TNNT2, SCN3B, MPLKIP, NOTO, TACC2, KIAA1671, TRIM73, TCF23, MDS2, TSPAN10, KCNK3, BEST2, RIMS2, ADAM29, ZNF843, GTF2IRD2, PLA2G4C, FFAR4, AGMAT, DBP, SLC47A1,
FARP1, TRIM72, SLC35D4, STMND1, SLC29A4, AL049794.1, SULT2A1, TFAP4, KCNJ6, PCDHA5, DACT3, RP11-762N20.1, YBX1P7, RP11-576N17.4, HMGB1P39, C1QTNF1, RERG, SLC7A14, GNAI2P2, KIR3DX1, TYRO3, CYP27C1, CA5A, SAMD5, PLEKHA1,
AGBL4, RP11-231P20.2, TRIM16L, GGT6, FBXO27, PCDHA9, ACOXL, HMCN2, SIM2, CCDC40, TLCD2, TRPV3, SLC24A2, PCDHA4, RPS6P20, MORN3, CCDC27, NPFFR1, USHBP1, PRR19, CCR4, SLC51A, CATSPERB, SOX13, HAP1,
CX3CL1, A1BG, MANSC1, RP11-347C12.3, RPLP0P2, NIPAL1, PDE4C, AAMDC, CYP4F8, CTRC, MAS1, CFAP74, AC074019.2, CPT1C, RSPH3, RP11-848P1.9, ZNF264, GIPR, AC012362.3, SLC1A2, CYB5A, P2RX5-TAX1BP3, KCNJ5, IPO5P1, RP11-831F12.3,
SVOP, FBXL2, GLB1L3, TTC16, UGT1A1, MYH7B, GTF2IRD1, TMEM213, ZNF483, AKR1D1, AS3MT, RPS3AP26, PRKN, ADGRF1, RPS3AP5, HSPA4L, AC016712.1, RP13-130D24.1, FLJ42102, CA14, RP11-286N22.8, ZNF969P, TTPA, PCDHGB8P, GHR,
IQANK1, Z97634.3, SYNPO2L, BHMT2, TINCR, CASP14, PKD2L2, NR1I3, CLDN4, MIR9-1HG, YWHAQP5, KSR2, RP11-197P3.1, WNT9B, C3orf70, AP4S1, SYP, LRRC36, TMC7, MRPS17P1, CCDC198, DNAL1, MTCO2P21, AC131263.1, NIM1K,
H4C16, SCIN, IYD, FBXL18, NANOGP1, HERC2P8, EEF1A1P13, FGF22, RRN3P1, VSTM4, SCRG1, ODAPH, RP11-809N15.3, DSG3, TSLIG3C, PTK6, RP11-15G8.1, CFAP251, ARPIN, GPR83, UEVLD, GFRAL, CYP2B6, FBXW10, MOBP,
HES2, EYS, DAPK2, CTB-167G5.6, CTC-543D15.1, ACKR2, AC006386.1, AC012005.1, EML1, RPL21P135, PLPP2, TLR5, NOTCH4, OTUD6A, RBFOX3, SH2D3A, PRSS27, PCDHB1, AC012454.4, DDX25, LRRC74B, CDH17, OPA3, CTD-2192J16.15, NECTIN4-AS1,
CDON, TTLL9, SLC52A1, REPS2, NANOG, RPL7P23, BSND, GATD1, AC079250.1, LDHBP1, HRH4, HERC2P5, SANBR, RP11-44F14.1, ERN2, EEF1A1P19, ELF5, ZNF713, RP11-16F15.2, SERF1A, MYO15A, RP1-34L19.1, LHFPL3, ZNF382, GALNT9,
ALDH1L1, RNF222, CCBE1, SPATA17, CELA2A, AC009967.3, INKA2, UQCRHL, LINC02210, DNAH7, CACNA1A, CLCN2, ANKRD45, FAM9B, BMPR1A, BNIP3P28, ZNF835, ZNF850, TIPE3, LASP1NB, CHST5, RP11-355O1.7, RNF157, CCDC148, RNF207,
KIAA1210, EEF1A1P6, RP1-278E11.3, TMEM52B, GALNT16, DENND2A, RPL15P3, STRA6, SLC60A2, AC092933.4, IMMP1L, CFTR, ZNF774, LRRC74BNL, ZNF556, ZBTB8B, PHYHD1, PCDHGA8, KLB, RP11-480I12.9, EEF1A1P11, TERB2, POPDC1, SCNN1A, RP5-859M6.1

Transcription factor: RAX2 (retina and anterior neural fold homeobox 2)
